CD33+_Myeloid (part 1 of 2)
Homo sapiens, Harmonizome dataset BioGPS Human Cell Type and Tissue Gene Expression Profiles

Set type: cell type or tissue
Association: gene-cell type or tissue associations by differential expression of gene across cell types and tissues
Measurement: gene expression by microarray

High expression (1571):
CPEB3, ASAP1-IT1, PCSK5, UBXN11, NFKBIZ, HK3, GALNS, CLEC4D, APAF1, IFI44, VNN3P, SAMHD1, FOSB, MAPK14, CARD9, FUT4, VPS9D1, IGHMBP2, FES, FCAR, MLKL, LTB4R, NLRP3, CD101, NLRP12,
VENTX, HACD4, MCMBP, TSHZ3, LGALS2, RASSF4, RRP12, SLC37A2, HLA-DRB4, ATG16L2, AGFG1, SIRAL2, HIPK3, TMEM143, PLK3, CLEC5A, C9orf72, GPR25, SIRT7, CD300LB, IL17RA, ZBTB43, IRAK3, PLXDC2, LYST,
HEATR3, FCGR1BP, MPEG1, AKAP10, FGD2, STK17B, HLX, PIGA, PPP1R15B, KLF11, GASK1B, SLFN12, OAS3, TLE4, IRF5, TLR2, TLR4, TFEC, DMXL2, SLC9A8, TOM1, NAIP, MTMR11, VCPIP1, SRGAP2,
BST1, SLC2A9, STX11, MTF1, USP8, ITGAM, IL6R, TTC7A, RETN, XAF1, GLIPR1, KCTD20, RNF24, PRKCD, EIF1, GLA, EGR2, TET2, DENND3, SUMF1, IFFO1, TTC17, LRRK2, CREB5, INPPL1,
ITPRIP, FCN1, TRPV5, CD163, LOC114224, PPP1R15A, FHIP1B, KLF6, CEBPG, ADAM17, CSGALNACT2, PHACTR2, MAFB, CAPN2, STK38L, GNS, CDC42EP3, MCL1, PLBD1, KLF4, DDX3X, TTC31, MOB1A, EIF4EBP2, VCAN,
USP3, MANBA, VPS41, LRRFIP1, SLC35A1, NFKBIA, PCGF1, CAPG, UTF1, CCDC22, P2RX1, TMED5, HBEGF, SORT1, PLXND1, SCO2, GRB2, DIAPH2, NOTCH2, JUN, CACFD1, SPTLC2, DIS3, IVNS1ABP, OTULINL,
METTL9, ITGB2, TLR6, TGOLN2, GRK2, NEAT1, ZDHHC7, CCR1, LGALS8, PHF21A, TOR1A, SERPINB8, CPPED1, TRIB1, REL, NUDT16, ITSN2, CCNL1, FASTKD5, DUSP1, AP1S2, SCPEP1, NXF1, ADAP2, MFSD1,
MOSPD2, RAB27A, SGK1, CMTM7, BCLAF1, PRAM1, WWP2, TPP1, CD302, TMEM164, BNIP2, HDAC4, ADPGK, CLEC7A, STAB1, PLCB2, ZFAND5, MCEMP1, MLLT10, AGO1, EXOC3, IRS2, PDPK1, PLPBP, CD93,
WASHC4, DOCK2, LPCAT2, CD44, RNF139, DUSP6, TSPO, SIGLEC9, MPP7, MACROH2A1, CTSS, KIN, TRIM38, PTPRE, RAB21, JMJD6, SKAP2, ACAP2, RAB11FIP1, LGALS9, HSPBAP1, COPA, FBXO33, CYBB, JAK2,
SHKBP1, TYMP, ADA2, PADI4, CARS2, BAG4, RELT, JUND, NAGPA, HNMT, MILR1, MAP3K3, FER1L4, IQGAP1, TNFAIP2, RBP7, KLF7, LRRC25, CASP1, PTGER4, FGL2, PTAFR, IDUA, ZNF516, DNASE1L1,
PROK2, CPVL, IL1B, S100A12, CSF2RA, HCAR3, TRIM25, AGO4, GPBAR1, MXD1, CD86, TBXAS1, MS4A6A, RNASE2, NR4A2, GPATCH3, CR1, KDM6B, LILRB2, LILRB1, CD300C, CCL4, CD1D, ADGRE1, TREM1,
TUT7, LILRA6, LILRA3, CDA, FFAR2, ACP3, C1orf162, TLR5, TLR8, SCIMP, CCR2, MTMR12, TNFSF8, ATG7, GPR35, STAT2, SIRPB1, TNFSF13, TLR7, CXCL8, ANXA2P3, GAS8-AS1, GABPB1-IT1, NBEAL2, MTMR14,
EREG, SLC7A7, ING3, SLC12A9, AOAH, COX15, RBM15B, SRSF6, HELZ, AGTPBP1, QKI, OSM, SLC2A3, LRRC8D, STK11IP, RAB5IF, EHBP1L1, LGALS12, OPRL1, FERMT3, ARHGEF40, PIAS1, IL10RB, JARID2, TCIRG1,
VIPR1, MYO15B, MARK2, SMARCD2, MNDA, TRIM27, LILRA1, C5AR1, MYD88, MASTL, TBL1X, USP16, CXCL16, UAP1L1, SH3BP2, ASAP1, GNAI2, CWC25, SH2B3, EIF4A1, ALG6, ATP11A, TNFSF12, PGM2, USP4,
MYO9B, MEF2A, CPED1, TYROBP, EGR1, CARD8, DDX3Y, RASA4, PTEN, IER2, SF1, SIGLEC1, PLEKHM1, HCLS1, ARL5A, NRG1, BICD2, MYO1G, MYO5A, CHSY1, ARHGAP26, IFNGR2, NIPBL, TYK2, TBC1D5,
SEC23B, TOR2A, ARHGAP30, COTL1, PPT1, RGS2, ADAM10, FBXL5, CD14, CTDSP2, FOS, CREG1, AIF1, PYCARD, FKBP15, AP1M1, ACTR8, FYB1, CEBPD, MIR22HG, PLEKHG2, DKFZP586I1420, FRAT1, ZSWIM6, DDX52,
FAAP100, RIPK2, CHKB, SAP30, MKNK1, TAOK1, OSTM1, TMEM33, SERPINB1, RUBCN, PDS5B, NCF2, TNFRSF1B, LY96, SLC11A1, RABIF, ELF4, FRAT2, KCTD12, HIPK1, PAK2, ACOT9, CSRNP1, MGRN1, FAM91A1,
CFLAR, THEMIS2, CCZ1B, BLVRA, SRGN, TNFAIP3, KCND1, PPM1F, CKAP4, ADAM15, ARPC3, PARP12, ACTR2, STX10, KDM7A, COQ2, ENGASE, CLEC4A, LTA4H, CACNA2D3, VCP, TM9SF4, SLC68A1, NOD2, CD33,
VSIR, PSAP, TTYH3, PHIP, CKLF, ZXDC, MARCHF1, CHST15, RUNX1, APOBEC3A, ADAP1, C3AR1, PRKX, EVI2B, CORO1B, NAGA, IL13RA1, MAPKAPK3, OAS2, IMPDH1, ETV6, SIGLEC7, TMEM127, PCNX1, DHX8,
RIT1, LILRA5, HCK, TIPARP, RAB32, CFP, FCER1A, MARCO, PRTN3, CTSG, IGSF6, P2RY13, VNN2, AQP9, TNF, ELANE, GSAP, SLC27A3, LST1, SMG9, AZU1, DDX51, NLRP1, PXK, RNASE3,
RNASE6, MPO, NCBP3, BACH1, SUSD1, DRAM1, CLEC11A, NME8, HYAL3, DPEP2, OCEL1, SLC6A6, LILRA2, FPR2, TM6SF1, FCGR2A, SYK, TLR1, PPM1M, HAL, STAC3, PILRA, FMO5, SPI1, IGFLR1,
CLEC10A, NADSYN1, RIN3, SLC16A6, CTBS, ING1, BPI, GSR, CTSZ, SRF, TIPE2, PICALM, PPP1R3D, MTMR6, JAML, ARAP1, NAPRT, PLAGL2, STXBP2, PYGL, SFT2D2, CYTH4, CSF1R, AMPD2, BOD1L1,
APOBR, DOK2, MEGF9, TAF5L, SECTM1, TNFSF10, KCNK6, PLXNB2, RELCH, PLXNC1, DELE1, NCKAP1L, MAU2, CDV3, PDCD6IP, MX2, HAUS7, STX6, BAZ1A, WDR41, PPFIA1, LYZ, CCDC82, LONRF3, MARK3,
KLF10, MAFG, AKAP13, RSAD2, IQGAP2, PIGB, SERTAD2, DCAF17, DICER1, SLC25A40, PELI1, IFI30, RHOG, SULT1A1, SLC25A24, M6PR, OAZ1, LILRB3, SNX2, LPGAT1, GCA, ECHDC1, HK2, YPEL5, VAV1,
MAN2B1, EIF5, NCOA6, PTPN2, SH3BGRL, THOC6, CHD1, NAAA, DYSF, SCYL2, LCP1, RNF130, SON, ZNF467, VNN1, SGSH, BRI3, GRK3, ATG4A, FGR, ARID3A, SYNE3, MAGOH, FAM120A, MLXIP,
ADCY7, SPCS3, FPR1, TKT, UNC13D, LOC100127972, KCNA3, SPIN1, VPS54, ARFGEF1, DND1, CMTM6, TRMT2A, PTBP3, NAGK, CERT1, INTS8, SRSF5, DPYD, BID, GAB2, SPG21, STX3, POLE4, FRY,
CAST, SH3KBP1, CIDEA, PSTPIP1, BABAM2, TRA2B, DEPDC5, LYPLA2, BRI3BP, NUDT13, LY86, CORO1C, ST3GAL6, ENTPD1, RBM4, TOR1AIP1, SPHK2, YIF1B, P2RX4, LAMTOR2, CYP1B1, ARPC5, ABT1, FBN2, TAF1C,
POU2F2, RNF149, SLC2A6, JUNB, PPM1D, MICAL1, USP15, ABHD5, SETX, GALC, BTN2A1, MFNG, SQOR, MED13L, MSL3, TRMO, CDC42, DRAM2, PLSCR1, RALB, SLC31A1, CES1, GALNT7, ARID4A, ELF1,
ULK1, SCAF4, BLTP2, KYNU, SLC12A7, CYP20A1, RNF138, SLC31A2, PECAM1, ALOX5, IFI44L, DIAPH1, SLC19A1, OS9, NCF1C, ASGR1, F5, PDK3, CHPF2, OSTF1, PLA2G7, MAN2C1, CXCL2, RCOR1, SERPINB2,
CYP27A1, NFKB2, CD244, CLC, ARHGAP27, FLVCR2, CSF3R, FAM114A2, LILRB4, SLC15A3, ACCS, ADRB2, IKBKE, MS4A3, C11orf21, HPSE, ADGRE5, MS4A4A, OSBPL11, RUFY2, CCDC88C, LPAR2, DSE, NEU1, PSTPIP2,
PDSS1, UNC93B1, PTGS2, NCF4, RAB3D, N4BP1, RASGRP4, GBA2, APLP2, PTGER2, RGS19, HNRNPLL, ZNF696, NADK, DDX5, NUDT22, IKBKG, NDUFB3, TAP2, EPSTI1, TMEM71, PCGF3, ARRB2, ARPC1B, CDC40,
MYO1F, ATP10D, ADISSP, BCL2A1, CCDC88A, MSRB1, SBNO2, FCER1G, ZCCHC4, LRIG2, ARSB, CCDC59, TRA2A, GM2A, ZNF652, PKN2, UBXN7, GIN1, TMBIM4, NFIL3, GLB1, VPS16, NOTCH2NLA, SLCO3A1, MORC3,
RSRC2, CD84, SSU72, SELL, KLF2, AGPS, CEP63, NAMPT, ALX4, TMEM43, UBE2R2, ITGAL, CYBC1, ADPRS, MMP13, LMO2, RHBDF2, CTSA, ELK4, ZNF576, CEBPA, EFHD2, WAS, STK4, TDG,
PCYOX1L, GAA, CHFR, WASHC5, STX7, ATF6, SNIP1, SPEN, RNASET2, NSUN3, B3GNT5, RIC8A, WRAP73, HNRNPU, BICRAL, CYB5R4, MKLN1, RCSD1, VAMP7, IKBKB, TAFAZZIN, TAB2, GORASP1, MAPK7, CREB1,
DNAJC13, RPS6KB2, AKIRIN2, CX3CR1, CAP1, LTN1, RSRP1, DCAF7, SULT1A2, CMTM3, LSP1, E2F3, TNFRSF10B, RPUSD1, TRIP4, RBBP5, ME2, TSNAX, UBP1, UBA7, SF3B1, CYRIA, IFNGR1, RUFY1, AGA,
NEUROG3, PPP2R5A, BCL2L13, PIK3C3, NMD3, SNX13, SNX17, GMFG, TRIM14, QTRT2, CEP350, SOS2, CDK19, RHOT1, DAPK1, SUSD6, NLRC5, ZNF710, TP53I3, PEX26, STK38, URB2, RAF1, SLC35H1, EVI2A,
HAVCR2, TAGAP, CLDN9, AHR, TAS2R9, CD180, GRN, CXCL3, MAP2K6, LYN, MTDH, TALDO1, FAR1, EHD4, HEXB, CARD19, ENY2, RAB34, IL27RA, PANX1, CALCOCO2, PSEN1, DHX38, S100A9, LAIR1,
RCBTB2, PUDP, HM13, ITGAX, KLHL18, IFI35, BAHCC1, BIN2, ARRB1, ASGR2, TNFRSF8, GIMAP1, BATF, ADGRE2, PLEKHO1, PAK1, FCGR2C, TRIT1, UGGT1, TELO2, SLC9D1, TREX1, SOD2, ZFP36L2, CA5BP1,
PTPRC, MAGOH2P, RGL2, TCN2, GCH1, IL11, MIS12, DENND4B, NFATC2IP, ARHGEF6, RBM22, PLEKHB2, NABP1, PARL, GPATCH2L, PTPN18, PELI2, RAB31, PPP2R3C, TTC39C, HLA-DMB, MLX, GALNT1, KDM3B, B3GALT4,
TAOK3, MGAM, LCN1, HLA-B, DDX27, ALDH3B1, HECA, FBXO38, ATAD2B, MCOLN1, ZC3H7A, MTMR3, VAPA, FGD3, TMEM205, SAMSN1, AGPAT3, ARMCX5, ARPC4, TMX4, PLA2G4A, SEMA4A, QPCT, YWHAH-AS1, TFAM,
GCNT1, ZCCHC2, DGKG, VAV2, HDHD5, AKAP17A, VPS26C, SFT2D1, ADAM8, OR2C1, EGLN1, SLC33A1, C10orf88, LPAR6, TMEM8B, DCLRE1C, WDR11, MAFK, HNRNPM, ANXA13, ABL2, EIF4E2, SASH3, BCL3, FAM156A,
S100A4, RAP2B, SMAP2, TSC22D3, ATG4B, INTS9, LARP7, ETF1, CHUK, LAPTM5, ZC3H3, GMIP, MAVS, PSMB10, AKAP8, SLTM, CPD, NEK6, SNAP23, HIKESHI, RAB8B, DDX21, GNA15, MON1B, CEP164,
GRPEL1, LYSET, RNF44, FOXD3, CD36, FCGRT, TICAM1, MNT, PGS1, CITED2, AQR, UBXN2B, RXRA, FASTKD2, ATP6AP2, UBE3B, OXSR1, DNM2, ZNF394, SEMA4D, CSTA, STIM1, CYP2W1, SLC16A3, MAPK1,
ZNF787, TESC, EPHB2, NAA16, GRK1, KCNH4, IFNAR1, CYB561A3, HGS, IL36R, PLEC, ADCYAP1R1, NMI, NSMAF, CYP21A2, GLTP, RASSF2, PARP9, MIOS, TMX1, FCHSD2, ATP5MC2, DDX46, SNRNP35, PPP1R18,
NUP214, SIDT2, PIK3CA, EMC1, S100A8, DHRS4, MALAT1, SLA, FMNL1, CBFB, STARD3, CASP4, CACNA2D1, RAB8A, PSMD7, PTDSS1, MFSD12, RAB35, MBD4, COG2, CYP2F1, STAG2, ARHGEF11, TMEM259, ARHGAP4,
LAT2, ANGEL2, PHF11, STX4, PIK3CD, POLD4, SLC16A5, SH3BGRL3, ARHGAP9, HSD17B11, AP5Z1, BTK, LINC01587, EAF2, IL1RN, CXorf38, IL10RA, POGLUT1, SMCO4, TMEM260, TRAM2, FBP1, TPK1, NPL, CD1C,
OAS1, VASH1, TRABD, CYP4F3, GAPVD1, CHST11, PNKD, GIMAP4, UTP23, NKAPD1, TRPV2, LAMTOR3, IMPA2, SLC22A4, PIGL, N4BP2L2, HOMER3, ERLIN1, PRP4K, MIGA2, VIPAS39, TFEB, TMEM126A, MAP3K7CL, ATP13A1,
PPRC1, PTPN6, SLC38A7, DPP8, BIN3, IKZF5, G6PC2, CPQ, ACKR5, IL15, KRCC1, C8ORF60, CERK, C5orf15, SRSF7, PTX3, ATP6V1A, CBFA2T3, KCNIP2, PRG3, PTCH2, PHKA2, IER5, SYTL1, KIDINS220,
FAM32A, KLHL20, METTL4, WNT3, RBMS1, TAS2R7, ARHGAP45, CTNS, TOP1, POLD3, DAZAP2, CFAP20, IRF7, RGS14, MSN, GNAI3, ATM, CASP8, SLC22A15, HTR1A, BCL10, XPA, NRBF2, PIP4P1, SMU1,
RARA, LIMS1, PARP4, TRIM8, ZNF134, DCPS, MYCL, HPS3, SYNCRIP, HAS1, TRHR, GRAMD4, CORO2A, IL36G, GSDMD, KMO, MAN2A1, ZNF34, ZPR1, DDX17, FAM111A, CDK6, NR3C1, RIPOR2, GPR173,
ETHE1, NXPE3, UTS2, ALOX5AP, TEX264, RPA4, SLC26A8, ZNF16, TPCN1, RASGRF1, TRAPPC9, PPY2P, BIRC2, GHSR, ZFP36, HEXA, PLP2, GRIN2D, EMP3, CYTIP, UBE4A, ZBTB11, PPIP5K2, USP29, COLGALT1,
UPK3A, DNAJC3, PCDHB1, TENT4B, TLE3, SIN3B, ADRA2B, ARID1A, ASCL2, CD4, COL8A2, SEMA4B, SLC38A10, CCDC88B, STK10, KRT33A, MGST2, TMEM131L, HRH4, CDC50A, GDAP1, SLC5A4, FLII, TAF4, STX16,
PRRC2C, CDKL5, FOXN1, STAT6, GPR32, SIGIRR, UBA3, LTO1, DEDD2, ETS2, ZNF185, ZBED5, RAP2C, CTSO, ACTMAP, APBB1IP, SPMAP2, NR1I3, KCNG2, RFX1, TNFSF14, TRIM33, DGCR2, AGGF1, GIT2,
KIAA0930, AFG2B, FIG4, CRYBB3, NNT, ZEB2, IER3, DNMT3A, DET1, ALX1, CD58, LSM10, CFHR5, CASP2, CLN3, SMPDL3A, CALML4, ATF1, NUMB, DNTTIP2, STRADA, SLC6A7, CRYBG1, SAP30L, ZNF263,
TMLHE, OR2F2, TRMT1, VASP, RAP1A, ZKSCAN5, SMCHD1, YTHDF1, LMTK2, BPNT2, SLC67A1, FOLR3, CYBA, ZBTB35, GIMAP2, NMT1, PTPN12, METTL22, RFNG, TIGAR, SPPL2B, FZD2, USP10, ERAP2, MYB,
SELPLG, FLI1, NFKB1, ICAM3, VILL, AGO3, CD300A, PCTP, TOR1B, ARHGAP19, TIMP2, IRAK4, PLCB3, APH1B, FUNDC2, CCL20, TASOR, BTAF1, B3GALT1, FPR3, TRIM21, COMMD10, FOXE3, GBA1LP, DSCR4,
TTTY2, PRRG4, PLSCR3, GLRA1, ABCC10, F13A1, AKNA, ZNF143, CLDN11, OBP2A, EVA1B, LCP2, NCOA4, ARL14EP, NECAP2, SLC39A2, ENTPD2, F2RL3, RAB10, NIPSNAP2, ABI3, TUBBP5, WAPL, LRCH4, FASTKD1,
C1orf159, KRT9, PRPF40A, ZNF264, MMS19, PCDHB11, BCL6, GPR39, ATG5, ZC3H12A, TMEM176B, GPR31, CORO7, DUSP22, LOC220077, CELF2, PTK2B, DGAT1, SLC8A1, TAS2R8, CUX1, MPHOSPH6, WARS1, GRK6, KIF25,
LOC100130741, GUSB, PUS1, SSX7, RANBP17, KCTD15, CHMP1B, SRPRA, NMBR, RPS6KA3, AGRP, TMEM62, DOT1L, IL22, DUSP3, CHMP4B, SSH3, KRT36, SNX11, RAB7A, TWF2, OPN3, TPRKB, C2orf68, NKIRAS2,
CAPZA2, PTPN22, SCN8A, NEU2, MORN1, GJC1, MCUB, FAM78A, VPS33B, TFCP2, CLIC1, TAS2R1, SOS1, FOXC2, PSORS1C2, TUBGCP2, UBE2W, JMJD1C, COQ10B, GRIK3, GLP2R, PPBPP2, KDM4C, RCOR3, HLA-DRB6,
OPRD1, CRYBA4, FLT3, IRF4, GUCY1A2, MMP17, MBD2, SLC36A1, KLHL1, ATOH1, OR10J1, GPSM3, GRID2, RNPEP, DNAJC28, HPS5, NINJ1, OTUB1, GRIP1, SDF2, LATS2, A4GNT, NRIP1, SLC9A3, NIBAN1,
HLA-DPA1, CHMP1A, DGKQ, BAIAP2L2, H4C2, NCOA2, SSR1, NSUN7, DOK1, GGA3, TRPC2, TSC22D2, EMC8, GNPTAB, HLA-DMA, MBNL1, LFNG, PXN, LOC100506571, RBM47, SPG11, EXOC1, RASSF1, TGFB1, AKIRIN1,
PPP1R11, HRH2, OMP, HPS1, VPS45, NRTN, TAS2R14, RAB20, NPPC, PREP, ATP6V0B, PMF1, ATPAF2, DRICH1, DBNL, POP4, PREX1, TTC22, GRM2, EIF3A, LMF2

Low expression (3882):
SLC22A14, CCDC25, CD320, ABHD4, ZDHHC9, EVA1C, FLJ22184, EDAR, ACTRT3, FST, GDPD2, LIMS3, RPS19BP1, DCP1A, IFRD2, TEAD4, RNF122, ABHD10, USP12, SLAMF7, TMEM222, SERF1A, FTO, CLCN2, EEIG1,
ADGRA3, LRRC8E, ARL2, EIF2B2, SLC39A13, COMMD4, SPICE1, KCNN1, OSBP2, KIR2DL2, PARP2, TMEM128, ATOSA, THAP4, MRPS25, CBY1, LMAN2L, CWC15, TSPAN13, RTKN, DFFA, TSNAXIP1, NME4, SOD1, SUPV3L1,
OR1N1, SEPTIN11, VIRMA, A1CF, RGSL1, UAP1, ACYP1, TSEN15, TP53BP1, PEBP1, ZNF507, ATG13, DAAM1, ZNF579, UFSP2, COQ3, ZFAND2B, NME7, SLAMF6, BIRC6, LOC440792, HOXC4, SH3RF2, NGRN, DOCK7,
TAF6, JAM2, PHYHD1, PRAF2, PPM1K, TRIP6, SLC2A1, CD59, CCDC57, IGSF9, PHLPP2, NFYB, PRDM14, ZNF76, GIPC1, TUT4, TBC1D16, ARFRP1, TIMM50, MAP1LC3A, LENG1, FBXW4, PEX5, RNF126P1, GATAD2B,
SCMH1, FARSB, FUT8, MTX2, SNHG14, CCNP, TAF4B, RDH14, GEMIN5, EDN3, CYGB, LIME1, TARS3, PITHD1, LLGL1, SYNE2, TMPRSS4, PLA2G6, CDHR1, PHF6, NT5C3B, BMPR1A, ANKRD17, ZNF343, MED29,
TRIP10, CSTPP1, BCOR, H2BC7, REPS1, PRSS42P, FSTL1, COQ10A, AHDC1, ERG28, RPP38, MRFAP1, SPX, PAQR3, PRKCZ, MAOB, PKIG, FAHD2A, ARV1, PTPRM, CRYL1, CRYBG2, PIK3R4, ARL1, DBN1,
GTF3C5, RFXAP, TTTY13, TBX21, ATXN7L1, COG8, SEMA3G, PNLDC1, ACD, SNX25, NXN, HIP1R, TRDN, TANC1, PRELID3A, CLCN1, HECTD3, BCR, OPTN, CATSPERZ, HMOX2, NIPSNAP1, ZNF300, TMEM263, PIGU,
TTTY14, TBC1D10A, SCRT1, NUMBL, SIRT3, CPLX2, VWA1, MXRA8, ZNF521, COL16A1, AQP3, NIT1, MRPL17, RMDN3, IDNK, MCC, LARP4, TNFAIP1, CASTOR3P, FAM162B, SUMF2, GAL3ST4, TLE1, RGS9, ZSCAN2,
PPT2, PKD1L3, LOC100506469, MARCKSL1, PKN3, IFT80, FOXA1, OBI1, ZBTB9, HLCS, GPSM1, CDH2, INF2, MPV17L2, AVPR1B, MLLT11, EFNA1, WNT3A, PYCR2, TCEAL1, PRDM11, USH1C, DNASE2, EPHA6, PRRC2B,
CRCP, DYNLRB1, DSTNP2, TBL1XR1, EXOSC7, FBXO8, POMGNT1, LARS1, NOTCH3, PAMR1, NFATC4, TSPAN5, PUS7L, FLCN, KLC2, LUZP1, ARID5B, SLC22A8, ARRDC1-AS1, ANAPC7, RRS1, SLC12A2, MXRA7, ADAM12, OLFML3,
NELL2, SCAMP4, LRR1, FBH1, ABHD14B, COX10, DOCK9, TNS2, GOSR2, ELAPOR1, BOK, BAZ1B, HBE1, TBC1D31, NPRL2, BIVM, C6orf136, GPANK1, DDR1, ZNF428, ZNF512B, XYLT1, ANO8, MRPL38, MAPK10,
DRC4, MAST4, CCDC187, COQ8B, ATG4D, RSBN1L, VDAC1P1, NUTM2F, LINS1, RTL9, PYCR1, EPCIP, PRPF6, TBXA2R, TSC22D1, BBS2, SOX13, PLCH2, EMSY, ATXN2, ST7L, OXCT1, ZNF680, RSAD1, SYT2,
FBXL7, ZBTB39, ZNF302, SLC6A17, PKIA, LINC00029, TMEM68, RGMB, BBOF1, NUDT8, ADAMTS14, ARHGAP10, ZNF544, ZNF629, LRRC39, ADSS1, ARB2A, DDHD1, PIGV, SOX12, BRINP3, MOCS2, UBE2O, ZNF189, KLF16,
ZNF248, VN1R3, GVINP1, ATXN3L, EXOC5, COPS9, PLCG1, COPS8, MUC6, JRKL, APBB1, SNTA1, MT1E, MIF, MICOS13, ACAT2, PRKAR1B, PRSS53, MRFAP1L1, HTRA2, CAPN12, DIP2A, STAMBPL1, CIZ1, HDAC8,
KCNA6, SLC6A15, COG6, NTPCR, MTHFD1L, HBQ1, AARS1, UBR1, KIF21A, PLPP5, PRXL2B, QNG1, UQCC2, SCIN, SNX12, MEA1, FBXW9, ADGRG1, FOCAD, RAB11FIP3, PRDX2, SLC22A9, GDF11, KPNA5, TARS2,
VGLL3, ZNF687, SEMA4C, SNAP47, HMGXB3, SCGB1C1, ARHGEF25, GZMK, DNAI3, SLC35G2, OLFML1, TIGD5, TTBK2, MT1G, LRRC56, ROBO3, PIP4K2C, PALD1, FANK1, APOA4, PCDHAC2, LYSMD1, BCAS3, E2F8, SCML2,
MRNIP, ABLIM1, BTNL3, CDC42BPA, PAK4, COL27A1, TNPO3, PDZD7, CCDC34, DNAH11, CASD1, DHRS3, KRT81, SHISA4, FLJ11710, SLC26A9, EFTUD2, SSBP3, HEG1, SLC33A2, STK36, POFUT3, CDRT15, KLHL23, WDR75,
PCBD2, CEACAM19, TNFRSF17, KIRREL2, PRTFDC1, ZNF823, NAALADL2, DSTN, MRPL32, COL4A6, LONRF1, LMO7, HAX1, SMARCC2, LRRC23, COMTD1, CABP7, RAMP1, ZNF444, NRN1L, RPF2, UBA6, MFRP, USP43, ZUP1,
METTL15, HOXA4, EXOSC9, ZNF565, RIPOR3, DCBLD1, ZNF670, TTLL10, PCDHB17P, IMMP2L, EOMES, FAM111B, SELENOK, AIG1, KLHL9, PSTK, WNK2, CNTNAP1, RCN2, COQ9, CYP2U1, LOC284379, SRP68, SPMIP5, DEPTOR,
GRIA2, SH3PXD2A, ZNF875, SLC38A5, AFG2A, IL17RE, ALDOC, EXOSC3, PACS1, NAT1, ECT2, ADAMTS15, AKR1C2, RIC8B, EVC2, ARMCX4, TUBA3C, NANOS3, KLHL29, NFASC, CD81, NHP2, TMTC1, C9orf85, AWAT1,
CEP170B, RPTN, PKD1P1, DTD2, CHID1, MAST2, SLC7A6OS, SYVN1, SLC30A8, DENND4C, COQ5, VPS39, HIBADH, UPK3B, BTBD16, CHAC2, ADAMTS19, TNRC6A, DNAH6, CA10, NIPAL1, VARS2, GNGT2, PRXL2A, PHLPP1,
FSD1L, SERPING1, CSRNP3, TRUB1, CREB3L4, PIANP, SYTL2, OTX2, ZNF511, DENND2B, ADGRL4, SPTAN1, CYB5D2, CCDC62, MRPS26, BEX3, PSMD3, PPP4R2, ADH4, HMG20A, MUC19, IFT81, PPP2R5D, ESRRB, ADCY1,
ARID2, DYRK3, TFDP2, DAGLA, IGHM, ABCA11P, SLC17A8, CCDC8, ZNF30, PMEPA1, PER3, FBXW8, PUF60, KCTD1, ACACA, COL28A1, PABPC1P2, CSNK1E, PRF1, LOC392485, IGSF21, LOC343052, C1QTNF4, AP2A1, CEP57L1P1,
CENPV, IGSF9B, ALKBH2, HIVEP2, DCAKD, CATSPERG, MAGI1, PYGO1, DIRAS2, MECR, FERD3L, PDE6B, APOM, CDC42SE2, NPPB, GBP4, CASKIN2, HES4, HOXC13, RNF5, CELF6, LIPM, LHX8, MSANTD4, ERGIC1,
SCAND3, CCDC24, PCDH11X, LMTK3, ARHGEF12, RAB40B, MUM1, CRYM, ARHGAP22, FAM3D, ISYNA1, GOT1, PEX12, DKFZP547L112, FOXP1, UBE2T, NXPE1, SPATA18, KCNH3, SLC39A11, DNAH12, AIDA, CGN, CUBN, NOL4L,
RTBDN, CASK, CLYBL, NAA10, BCAR3, SPAG16, MYO18B, PLA2G10, TTC21B, GRAMD2A, ILDR2, STOX1, FMNL2, ISCA1, CFAP58, PIEZO2, ZNF641, MLLT1, POTEA, GPHN, MCM3AP-AS1, MAGI3, ZNF704, KHDRBS3, MGC10814,
HACE1, BICD1, IGSF11, NUBPL, CLNK, SLC16A9, JAM3, SMARCAD1, SLC14A2, OTOP2, SDHAF1, CNST, FANCF, CEP128, TEX35, KIAA1328, FBXW11, SLC43A1, AKR1E2, HELQ, ZNF462, MAP2, AGAP3, MDN1, RAB28,
CARD11, HIRIP3, SDAD1, TADA1, COG1, ADAMTS4, EYA4, LAMA1, NDUFA9, NUDT9P1, MKRN2, GDF5, PYM1, MTCL2, ATP10B, AK7, PIGX, SYT14, CHST10, PHETA2, H2BC26, NRK, ARFIP2, ITM2C, ZNF768,
MAP3K10, KYAT1, PKHD1L1, IRX3, PCDH10, CELF4, TIMM23, POLD2, FHL1, PLEKHG5, SLC22A12, LTBP3, PAGE3, POGLUT3, PPP1R9A, PRICKLE2, RNF157, SPTLC3, GUCA2A, SCYL1, SEC16B, TMEM18, UNC13C, NBEAL1, NRBP2,
ZFHX2, FCRLB, KLK13, CADPS2, TRIM4, ATP8B2, ADGRF1, CDAN1, BMP4, COL5A3, RTN4RL1, GKAP1, SCD, SORBS3, LOC342443, MRPL50, DTX4, USP40, UBE3D, SLCO6A1, MGARP, CEP19, GSKIP, GNA14, ASB1,
NRAP, HSPE1, MIPOL1, RNF144A, WNT10A, ZNF529, PSG7, CPA6, TIGD4, FHIT, IL22RA2, CRB2, PAAF1, ZCCHC9, EVX1, FGFR1, R3HDML, MT1HL1, PAX5, ARSK, CAPN13, PFKM, H2AC17, ANGPTL6, TPD52L1,
OR56A1, ESPN, COX7A2, PRSS35, DAW1, NECAB1, MTERF4, RGMA, DYDC1, TGM7, BOC, OCSTAMP, CYB561D1, PODN, C1orf198, WDR77, GAB3, ZHX3, ZNF354C, TNPO2, CHST14, PRB3, MAP1A, NKIRAS1, ITPKC,
TMEM117, POLR2I, FAM194C, ADAMTS16, ESCO2, PTGR1, DPY19L4, MAL2, LRP11, PLPP7, KRT17, CRTAC1, RSPH6A, THYN1, RAB15, HS6ST2, OLFML2A, WWC1, PHYHIPL, TMEM67, RAPGEF5, CSMD1, NDOR1, RBBP8NL, ARK2C,
CD9, POLR3H, INO80B, FBXO16, TIGD2, TSLIG2, PIGK, ATOH8, JSRP1, MTCL1, KIAA0894, REG3G, NUDCD1, ABI3BP, TRAP1, MUC5AC, PRPF38A, KCNC1, CGNL1, CFAP69, PANK1, CHD6, ZFAND4, TRIM63, COL4A4,
DAG1, TNK1, KRTAP3-2, TMT1B, HERC6, SOST, CCDC80, DCHS1, LRBA, PATJ, CCL27, KIF5A, ZNF605, NBAS, TTTY11, NYAP2, UBE2E2, FRMD4A, CLDN5, FAT4, THEM4, KCNT2, ODAD2, NRN1, DMPK,
BRMS1L, NENF, SFXN5, CLEC4F, OR4D5, WFDC6, F3, BCAM, EMID1, KANK3, METRN, TMEM41A, CARMIL3, SIGMAR1, LDB2, TRMU, CGAS, PCDH18, ISL2, CFHR2, SLC37A3, CLOCK, PLCD3, NEFM, DNAJC30,
IGLV4-3, OMA1, FYRD1, EEFSEC, LOC285697, PPP1R16A, TMEM129, TMIE, LYPLAL1, PTCHD3, TPRG1L, MTMR2, RDH12, PSMD5, HNF1B, UGT3A2, NEK1, OTUD6B, DMAP1, CNOT6, ZSCAN22, SRL, PTPRA, KCNG4, CHCHD4,
SP8, DMGDH, ZFAT, EDIL3, LIN28B, NXPH4, BCAR1, ARSJ, ZNF326, TPRN, ZNF331, SYTL4, LINC00869, PCLO, ZMYM1, PLAC4, MYCBPAP, PLA2G2D, LIPE, ULK4, SLC44A3, EMX1, ATPAF1, CTNND1, LOC344065,
HHATL, HSP90AB1, SFT2D3, ALG1, TBC1D20, MRPS23, ZDHHC19, ARIH2, MRPS18A, GOLGA2P2Y, RASIP1, ASB2, CRIM1, NT5E, LZTS3, NOX4, MRPL11, ERMP1, ALDH7A1, GPR158, RAB39B, LDOC1, ZMYM3, CA11, BEND5,
PSD2, CORO2B, HKDC1, SGK2, FAM135A, GSTA3, ACYP2, FCRLA, SLC25A26, KHDRBS2, GARNL3, LIPJ, CNTN4, AZGP1P1, ACY3, DGAT2, SPMIP4, RHOC, ITM2A, FRMD5, ANKRD34A, PPP2R1A, KCNK12, C6orf15, DYNC1I1,
PRSS23, COL6A1, SPATA16, SLC10A6, KIFBP, ATL1, DHCR7, XIRP1, CMTM8, LRP6, HROB, TMEM54, TRIM54, SIGLEC17P, PNPT1, CFAP70, RCOR2, SNHG12, NXNL1, CALN1, PATE1, SPATA9, PRSS38, MEX3D, KLHL13,
PPP1R3E, GLYATL2, NAT14, FNBP1L, P3H4, HDGFL1, TBC1D17, LOC399491, ANKRD31, MGLL, ACTL8, ARL13A, RAB11FIP4, CHST9, GOT1L1, ELMOD2, TRPT1, SOX7, ZFP90, CEP112, ELOVL7, ZNF485, NNAT, TAFA5, MGAT3,
BMPER, CNKSR3, ZNF329, TTC33, SLC12A8, LSR, RBM42, C1orf87, PLCD1, IGFBPL1, OR7E12P, OR9K2, TNKS, RILP, AADAT, ZIC2, ZNF436, SPSB2, LOC440786, IGHG3, TSPAN12, ASS1, LGI4, SHD, BOD1,
SYT13, RSPH1, IL32, AUTS2, OR5AR1, LOC285423, DYNLT2, ASB17, KIRREL3, LCN8, PLEKHA2, RFX4, CIPC, CORT, RPAP2, GFM2, UBB, VKORC1L1, CFAP53, KLHL6, PRB1, ANO5, TIPE3, SCOC, PLCD4,
PRR4, AP1S3, YAE1, KATNIP, ZBTB44, NPHP3, PHLDB2, IQGAP3, PRRT3, NFIA, LRTOMT, EFCAB13, C20orf141, ABCA6, RIMS1, PLEKHH2, GRPEL2, C20orf96, IGDCC3, BCAT2, CLSTN2, PHF12, ITGB5, MFSD2A, TUBGCP6,
SERPINB12, ZNF25, BEAN1, SLX4, ARFGEF3, EPB41, ZBTB45, CTRC, FOXP4, NOL6, ADAMTS10, PGRMC2, MTUS1, ZNF75A, OR1L4, PITPNM2, NT5DC4, ZSWIM5, TSHZ1, NUF2, OR2A1, DHX32, LINC02871, SHPRH, GALNTL5,
PGLYRP3, PIK3IP1, SAMD10, CHCHD6, GLS2, CIMAP1A, ZNF43, VMO1, TCEANC2, MYPN, TBX2, NXPH1, DAB2IP, AARS2, IRAK1BP1, MRPL30, GNAS, STPG1, CDRT4, CLTRN, FAM219B, ZNF594, CEP20, SUCNR1, TFAP2E,
COX20, TTC7B, IGL, TRIM39, NEDD1, KRI1, ANO7, LRRTM3, NHSL1, HRC, UGT2B10, GSX2, C19orf33, XRCC1, EPB41L4B, DDX53, OR2T10, DCLK3, HYLS1, KLHL38, GLCCI1, ATP9B, XAGE2, SUN5, TCEAL5
